# microtubule stabilizing activity

Organism: Danio rerio
Source: Gene Ontology annotations
Aspect: molecular function
Evidence codes: IBA biological aspect of ancestor

A protein-containing complex stabilizing activity that prevents dissociation of microtubules.

Genes annotated directly (1):
- map2 (microtubule-associated protein 2): enables, IBA

Identifier: GO:0140778
Parent terms: is a protein-containing complex stabilizing activity
